microRNA set: PHF6
Species: Homo sapiens
Database: miEAA, NPInter mature

microRNAs (74):
hsa-miR-122-3p hsa-miR-1226-3p hsa-miR-124-3p hsa-miR-1267 hsa-miR-1269a hsa-miR-1272 hsa-miR-1278 hsa-miR-1284 hsa-miR-1303 hsa-miR-1322 hsa-miR-181a-3p hsa-miR-193a-3p hsa-miR-193b-3p hsa-miR-19a-3p hsa-miR-19b-1-5p hsa-miR-19b-2-5p hsa-miR-2054 hsa-miR-214-3p hsa-miR-218-1-3p hsa-miR-302b-3p hsa-miR-302d-3p hsa-miR-302f hsa-miR-3122 hsa-miR-3123 hsa-miR-3163
hsa-miR-3187-3p hsa-miR-3190-5p hsa-miR-323a-3p hsa-miR-325 hsa-miR-34a-3p hsa-miR-371a-3p hsa-miR-374a-3p hsa-miR-421 hsa-miR-4262 hsa-miR-4272 hsa-miR-4282 hsa-miR-4291 hsa-miR-4303 hsa-miR-485-3p hsa-miR-486-3p hsa-miR-495-3p hsa-miR-506-3p hsa-miR-512-3p hsa-miR-513a-3p hsa-miR-514a-3p hsa-miR-514b-3p hsa-miR-520d-3p hsa-miR-524-3p hsa-miR-526b-3p hsa-miR-548a-3p
hsa-miR-548c-3p hsa-miR-548e-3p hsa-miR-548f-3p hsa-miR-548l hsa-miR-556-3p hsa-miR-570-3p hsa-miR-574-3p hsa-miR-576-3p hsa-miR-584-5p hsa-miR-605-5p hsa-miR-625-3p hsa-miR-628-3p hsa-miR-630 hsa-miR-633 hsa-miR-641 hsa-miR-655-3p hsa-miR-7-1-3p hsa-miR-7-2-3p hsa-miR-761 hsa-miR-888-3p hsa-miR-889-3p hsa-miR-921 hsa-miR-93-3p hsa-miR-944
